Organism: Candida albicans SC5314
Source: Gene Ontology annotations
Aspect: cellular component
Evidence codes: IEA electronic annotation

Genes annotated directly (1):
- VMA4 (H(+)-transporting V1 sector ATPase subunit E): part of, IEA

Further genes annotated to more specific terms (6):
- TFP1 (H(+)-transporting V1 sector ATPase subunit A)
- VMA10 (H(+)-transporting V1 sector ATPase subunit G)
- VMA13 (H(+)-transporting V1 sector ATPase subunit H)
- VMA2 (H(+)-transporting V1 sector ATPase subunit B)
- VMA5 (H(+)-transporting V1 sector ATPase subunit C)
- VMA7 (H(+)-transporting V1 sector ATPase subunit F)

GO term: proton-transporting two-sector ATPase complex, catalytic domain
A protein complex that forms part of a proton-transporting two-sector ATPase complex and catalyzes ATP hydrolysis or synthesis. The catalytic domain (F1, V1, or A1) comprises a hexameric catalytic core and a central stalk, and is peripherally associated with the membrane when the two-sector ATPase is assembled.
Identifier: GO:0033178
Parent terms: is a membrane protein complex; part of proton-transporting two-sector ATPase complex
Child terms with annotated genes: proton-transporting V-type ATPase, V1 domain (6)
